# Autoimmune lymphoproliferative syndrome

Organism: Homo sapiens
Source: Orphanet rare diseases and associated genes

A rare, inherited disorder characterized by non-malignant lymphoproliferation, multilineage cytopenias, and a lifelong increased risk of Hodgkin's and non-Hodgkin's lymphoma.

Associated genes (3):
- FASLG (Fas ligand): disease-causing germline mutation(s), PMID:20301287 PMID:16627752 PMID:17605793
- FAS (Fas cell surface death receptor): disease-causing germline mutation(s), PMID:22983577 PMID:21885602 PMID:20301287 | disease-causing somatic mutation(s), PMID:22983577 PMID:21885602 PMID:20301287
- CASP10 (caspase 10): disease-causing germline mutation(s), PMID:20301287 PMID:10412980 PMID:17999750

Identifier: ORPHA:3261
Parent terms: is a Inherited cancer-predisposing lymphoproliferative syndrome; is a Immunodeficiency syndrome with autoimmunity; is a Lymphoid hemopathy
